Gene set: Decreased Memory-Marker CD4-positive NK T Cell Number MP:0013522
Species: Mus musculus
Database: Enrichr library MGI Mammalian Phenotype Level 4 2024
Set type: genes associated with a phenotype
Resource: http://www.informatics.jax.org/

Genes (9):
- Gpr83 (G protein-coupled receptor 83)
- Ppp3cb (protein phosphatase 3, catalytic subunit, beta isoform)
- Ubd (ubiquitin D)
- Arhgef1 (Rho guanine nucleotide exchange factor 1)
- Gmds (GDP-mannose 4, 6-dehydratase)
- Clpp (caseinolytic mitochondrial matrix peptidase proteolytic subunit)
- Cog6 (component of oligomeric golgi complex 6)
- Cd38 (CD38 antigen)
- Sik3 (SIK family kinase 3)
